iron ion import across plasma membrane
Drosophila melanogaster, Gene Ontology annotations

The directed movement of iron ions from outside of a cell, across the plasma membrane and into the cytosol.

Identifier: GO:0098711
Synonyms: iron ion import into cell
Parent terms: is a iron import into cell; is a iron ion transmembrane transport; is a inorganic cation import across plasma membrane
Aspect: biological process
Evidence codes: IMP mutant phenotype

Genes annotated directly (6):
- Fer2LCH (Ferritin 2 light chain homologue): involved in, IMP PMID:23064556
- Fer1HCH (Ferritin 1 heavy chain homologue): involved in, IMP PMID:23064556
- CG13078 (uncharacterized protein): involved in, IMP PMID:40592826
- CG13077 (uncharacterized protein): involved in, IMP PMID:40592826
- Mco4 (Multicopper oxidase 4): involved in, IMP PMID:40592826
- CG5157 (uncharacterized protein): involved in, IMP PMID:40592826
